Transcription factor: ZNF35 (zinc finger protein 35) (part 1 of 3)
Species: Homo sapiens
Database: TFLink, small- and large-scale evidence

Targets (8189):
ZWILCH, PTPN1, PIGBOS1, ABHD3, MTF2, CNOT6, USP22, PTPRE, RIN3, CPLX2, CALM1, LIPG, TRMT61A, MAGOHB, TNFRSF10D, ASPHD1, RPS6KB2, CKMT2, YME1L1, CSGALNACT1, OGFOD1, INSYN2A, RNF212B, ZSWIM7, KCNJ5-AS1,
NCSTN, PTK7, TMEM130, DHX9, ABCE1, ZFAND6, TMEM63C, PHKA1, ZNF510, MXI1, TMEM131L, STK16, SHLD2, VTA1, UBASH3B, ASS1, TADA3, FAM218A, ETV5, RIOK2, MOSPD3, USP47, MTERF4, LHB, PCOLCE,
PHF8, PIK3CA, MACO1, CSTF1, CYB5R4, ZNF48, NCBP2L, DPY19L1, CKLF, DKK1, FANCE, CAMK2N1, PHF19, GTF2F1, NEK3, DEPDC1, CDC25C, SLIRP, SAXO2, HIF1AN, APPL1, TARS3, UCHL5, HNRNPH2, FBXL2,
NLE1, CPOX, P3H2, MPZL1, GABBR1, DNAJC28, PROCR, ASB1, SART1, CNTNAP1, FANK1, ANP32B, DIS3L2, ABT1, SLC25A16, MET, PLEKHA6, ATG12, PPT2, MASP2, EIF3G, KMT5A, LSM2, ARID3A, CBY1,
AMOTL2, SEH1L, TRAV5, OTULIN, NOS1AP, PRRT2, MYOM1, HOXD11, CNPY4, SESN1, XRN2, CAMK2D, HDAC11, EDF1, DESI2, HESX1, IFI6, PSMD4, GRIK4, PPP1R9B, EME2, FGF1, BDH2, BICD2, CPSF7,
ATAD1, RPL37, MFSD11, EIF3A, RAPGEF4, LRRC57, ZBTB21, SNRPA1, DYNLRB1, PPP1R42, BKGD, DNAAF4, SLF2, SLC16A1, POR, GCLC, NDUFB8, BCL2L12, GTF2H1, TBC1D22A, ARFRP1, SYCP2L, KIAA0319L, PES1, ACYP2,
DRC2, ATMIN, TLE6, SETD5, TRPC4AP, MED25, CXCL8, RBM43, TLCD4-RWDD3, MAPKAPK3, RPS16, MTSS1, CNTRL, MGLL, LARP1, ODF2, VPS51, PDCL, SCNN1G, EBF2, FOXA1, DYNC2H1, BCKDK, DOCK7, IMP4,
CUTC, YWHAB, TSSK3, AFTPH, TSLIG1, SLC9A4, ASAH2B, DNAJC1, NEMP1, STOX1, EXTL3, POLD4, FAM161A, ATP5MC3, SYCE1L, HMOX2, ERCC4, GLIPR1L2, PRPH, TRIAP1, SHOX2, HTATSF1, TTF1, EGFL7, MRPL4,
PIGN, GGA1, ADORA1, HMGN5, MRPL49, GALNT4, DOLK, TTC32, MAN1A2, KCTD6, STK25, GNPDA2, TYMS, MTERF2, COG2, EMG1, ZNF674, TGS1, ANKRD7, RBM47, ZNF32, SAT1, CBLN3, GRPEL2, RECQL5,
TLK2, SPAG8, PRM3, CENPB, PDIA4, ABHD17A, ZNF487, UTS2B, MPC2, IFT46, C20orf96, TRAV39, DNLZ, FBXL13, NOL7, STIM1, TNFRSF1A, TBKBP1, TOM1L1, GRN, TCTA, SPHK2, ARHGAP11A, PPP1R11, ZNF629,
TECPR1, GSTCD, CCAR2, ABHD10, ADISSP, PRDX6, TENT5C, CGGBP1, MAP3K11, DUSP4, MAP3K20, ZNF585A, GNB5, CAMTA2, PTPN13, UCK1, TMEM238, ZBTB38, FRS2, ZDHHC7, NFRKB, NDUFC1, MRPL9, MAP3K10, TUSC2,
SKAP1, WDR12, ZNF791, TENM3, HPS5, MAMSTR, MC1R, MST1, MEGF10, KCNJ6, PNPO, GPER1, NAGPA, DYNC1I2, ACAA2, HNRNPUL1, EXTL2, DNAJC7, DNALI1, NUP58, MPC1, GJC1, CARINH, TNIP1, ANAPC5,
PICK1, ZNF544, TPST1, PHGDH, MPP3, ZNF446, PGP, SRA1, DBX2, ASGR1, ZNF555, NDUFAF3, EHBP1, ZBED8, ABCA3, ZNF697, RCN1, CSGALNACT2, FAAH, PDSS2, NR1D1, MISP3, PRC1, IRS2, DHPS,
UBL5, C2orf68, GDF15, CBX1, RNF216, TSR2, OSBPL7, GATB, OSBPL11, ISG20L2, JAKMIP2, SYPL1, RPL38, NT5C2, CDC42EP3, L2HGDH, KLHDC9, EIF2AK1, MACROD1, CBX5, PPP6C, GPX8, F8, MYADM, SLC25A3,
CCDC194, EPB41L5, RHBDF1, SPG11, ATP6V1D, NDUFS2, SMAD5, SPOPL, UTP3, BARHL1, SPTBN1, CCNB1IP1, SFXN2, NIPSNAP2, MUC13, BBX, COQ3, EIF3F, ZNF548, PEX11G, ELF3, TAF3, ZNF837, ZNF609, HSD3B7,
KIAA0586, IL32, MTX2, PSPN, BCL9, MPHOSPH9, ZNF540, PCDHB14, USP53, PRKCI, COX14, NUP85, DOCK1, HMGN3, WDR87, STARD13, LMBR1L, RPL36A, HNRNPU, WASL, SAP30, SLF1, EEF2, RPS21, CHCHD3,
GPR107, ING1, NOPCHAP1, RUNX1T1, KAZN, FNBP1, ASB6, ARPC5, CNNM3, HSPB6, FKRP, NFASC, ZMYM1, CALHM5, KRT15, ATP11A, NOP56, HOXB7, SYNPO, RSPH4A, ICE1, FMC1, DLX4, LDB3, CARS1,
RAPGEF6, MAP4K3, TRIOBP, INSM1, MRPS21, NPHS1, SIAE, SUZ12, FGFBP3, N4BP3, WIZ, HSPA4L, ATP5MF-PTCD1, CLIC1, ARID1B, ITPRIPL2, ANKRD39, CHAC2, TMEM200A, NEURL4, GORAB, POLR2A, SPIN1, TMEM198, C9orf72,
CNTD1, FRMD3, JUNB, RHOF, HSCB, RAD54B, CDC42BPA, EML4, ETV4, MSL1, FCHO2, HMGCR, CDCA3, THOC6, TRIM59, TIMM23, ZNF623, RPL36AL, NEDD1, ALKBH2, NHLRC2, PHLDA3, DLST, ENOX2, GPS1,
PLXDC1, STMN3, RGL1, LDB1, PSMA1, RFX5, APLP1, ID4, COPS4, CCDC102B, CIAO2A, FLCN, ZNF703, CCDC28A-AS1, OAZ1, RCC1L, MAPK9, DNAH6, FERMT2, CLK2, SRP14, POFUT4, CISD2, APOLD1, PACS1,
MCRS1, HDDC2, AXIN2, NPM1, DYRK1A, RBL1, PIGO, LSMEM1, WRAP73, CLASP2, ZNF44, TEX38, YAF2, MIS18BP1, ZMYND12, ATIC, VDAC2, IL5, PLEKHG2, COPS7B, SPAG4, EEF1AKMT4-ECE2, EFHC1, CFAP206, BRCA1,
STMN1, RAB18, CLK1, CD164, DOCK8, ARID4A, SLC11A2, BCL11A, NAPG, PDE6D, NUP98, SEC24D, GSX1, MLLT6, ARRB2, ARF3, RPP38, HSPA2, FRA10AC1, CCDC112, COMMD6, PCDHAC1, ORC2, BHLHE40, CCT6A,
ZDHHC16, ING3, NTNG1, GPR39, RASGRF1, PRR14, MCMBP, KCNN4, DDX18, ERRFI1, SPSB2, VPS13B, PPFIA4, TTLL8, AGPAT3, MRPS12, ATP8A1, NEURL2, TEX19, MED11, NUP54, XRCC4, H3-3A, NFKBIL1, ITGB5,
ADAMTSL1, GPRC5C, TTC6, RRAGC, ZNF264, HHIP, CEBPA, RPL32, TRAPPC4, STARD9, ZNF391, SDCCAG8, TDG, MFSD6, U2AF2, EIF4G3, RPS13, ZNF718, ZNF552, C5orf47, ARHGEF37, ACBD3, FRMD8, COL17A1, SERPINE1,
DUSP7, CIDEB, AP2M1, ZNF365, TNC, IWS1, SPIRE1, ZER1, GTPBP2, FKBP3, EXOSC4, ABITRAM, ATP13A1, SREBF2, ZNF546, HMGN1, PTDSS1, NCBP1, NR2C2, TRIM67, RAD51C, RNF139, ELP5, CORO1A, TMED5,
TTC31, PDGFC, ELL3, CPSF4, TPRA1, UBA52, POLR3C, ZNF513, PAX1, TRMU, MTIF2, KSR1, CSTF3, NOL10, WDR48, DNAJA2, ZNF846, DECR1, INTS6, HECA, RANBP3L, LIPT1, SMARCA4, FGF23, HERC4,
SMG9, ERG, LGR5, CUL7, PEX13, PPARGC1A, VAPA, RAET1G, SLC25A44, GHITM, CSTF2, PRORP, ZNF768, LTN1, MRTFA, IDNK, ZNF644, MRPS23, BPHL, TNFRSF10B, STN1, CARS2, WNT5B, NOL4L, ADCYAP1,
H2BC12, WASHC2C, KCP, CCDC83, DCAF4, PSMB3, TRMT112, TUBA1B, ACTN2, MTFR2, MCTP1, TLR5, ZNF335, AGA, SVIL, PLPP5, CXADR, PHACTR2, GSPT1, RHOJ, ANKS1B, RAB7A, SCGB1D2, CDCA8, ANK3,
EFHB, ALDH3A2, RAC3, JOSD1, ZBED11, IFNLR1, NFU1, FEN1, SCAMP2, PRMT2, AGPAT1, SFR1, VPS9D1, HEY1, DCAF7, C1orf105, ZDHHC14, SLC71A1, SKA1, SMARCC2, DLX1, ALDH5A1, CNTNAP2, SLC7A11, STAM,
ANKS6, DNAJB4, SYCE2, POLE, IFT38, PNMT, TEDC1, BAG3, ZBED8L, RMND5B, POP7, PNRC1, CD99, ERO1B, IARS1, NAMPT, OST4, LEMD3, PPP5C, ZGPAT, MARK4, SYCN, TUBB4B, SHF, NAGLU,
HINT3, COG4, COMMD1, B2M, WARS1, ZBED3, BEST1, DLGAP4, KCTD13, NKAP, STC2, NAXE, PAPOLA, ZNF529, PSMG2, KIF18A, GAS7, DCTN2, CCDC169, ANKRD18B, NDUFB3, LASP1, ELP2, AMN1, DDX59,
COX7B, THSD4, NRN1, SEM1, CEP44, LOC100505841, SEPTIN7, RPL41, LHFPL2, IGF2BP2, CLMP, CAP1, CHCHD4, ZBED6, SPAG7, SCN3A, ITGA5, IRGQ, TEX261, CEP70, SUPT20H, RXFP4, KIF1B, GLO1, CAMKMT,
CCDC12, SELENBP1, KCNS3, PLAC8, CCDC192, MTCH2, SLC19A2, CFAP251, NLN, ACTR2, MSC, ECE1, RPL12, STX8, FOXO4, TBL2, HSPD1, NLRX1, NCBP2, TVP23B, ZNF875, MRPL34, KRT19, GSTA4, ARIH2,
FARS2, ELP3, OAS3, KIAA0232, REPIN1, PPM1F, SMNDC1, ATG14, POGK, KRTAP4-4, TERF2, TTC1, ETHE1, CYB5D2, CCNT2, CLDN7, TFEB, PRDX5, SACM1L, USP6NL, MEF2D, SRSF4, FARP1, ARIH1, CRAT,
GHRHR, TRIB3, COX6A1, NT5C3A, THUMPD3, PPM1D, EPHX1, RMI2, PCDH1, PAN2, GDAP1, PLEKHA2, B4GALT1, NEK4, OLFML2B, TSEN34, NCKAP5L, ZFYVE21, KIAA1328, CREM, WDR3, CHCT1, MIR9-1HG, SPRY2, KRABD4,
PCGF6, LTBP3, FOXA3, FASTKD2, ZNF862, DPM1, ABCA5, ULBP2, PITX3, C8orf88, ZNF569, YAP1, CWC27, EMC7, TXNDC15, KLF6, EP300, LDHB, S1PR1, DBR1, PIKFYVE, RCBTB2, ASF1A, DPYD, PIGW,
ARL6IP1, LRRIQ3, EMB, MYO1C, UBR5, STXBP3, TSHZ1, SPRYD7, YTHDC2, IGF2BP1, SCUBE2, GUF1, CALR, GNPTG, CPS1, WDSUB1, ARHGAP32, SCAF11, CDK19, NFATC3, SLC27A5, STK3, G3BP2, TFAP2A, PDGFRA,
GET1, SV2C, NSMCE3, MANSC1, EXOSC1, ENOPH1, TMC1, DHRS1, TSPAN12, KCMF1, ATXN7, GAS2, SMUG1, CDKN2C, BTN2A1, MYORG, KIAA1958, CDPF1, CLPP, CCDC121, SNX12, OCIAD2, CPT1C, AMPD2, ELOVL1,
TPK1, EIF2AK4, PARL, TUBGCP3, POLR3D, GBX1, RPS2, CELF1, CRHR1, ANAPC16, MICU1, ARHGAP12, GPLD1, UGP2, PURG, TRIP12, MTERF1, ENO4, AKAP13, SLC33A1, ST3GAL5, EIF3H, SLC2A1, KPNA2, ANAPC7,
NHEJ1, ALDOA, ZNF354B, ELOF1, DDX47, PHF3, SLIRP-OT1, ZNF175, INPP5F, TMEM14A, CYP26B1, ITIH4, AP2A1, NYAP1, NUDT4, UBE2W, ARRDC4, FANCL, UNK, NUMA1, RWDD3, TSC22D1, STUM, PLD2, PHF7,
ENPP2, ZC3HC1, SETMAR, DRAP1, PSENEN, KIAA1143, FAM117A, LURAP1, SEMA5B, DCAF11, VKORC1, CHD6, GGACT, XPOT, MADCAM1, EHHADH, RGL2, PAK1, CC2D2B, STK17A, HGSNAT, PSMC5, DENND5B, BIRC3, FLNA,
TOGARAM2, PHYHIP, TRIM62, CDC14A, INSR, NR3C1, MMS19, OGDH, TMEM203, ZNF394, LARGE1, ZNF684, RSL1D1, CHD5, TMEM132A, TMEM102, IL18R1, HAUS4, MRPL51, MICB, PPIA, CALD1, SCO2, USF2, HINT1,
KCNB1, SLC35D1, CSPG4, NREP, CCDC125, STAMBP, P4HA1, WDPCP, BIK, TMEM14B, NKRF, PGAP4, CACNG2, NPAS1, NID1, TIMM17A, TSPAN33, ZNF221, ZNF549, LRRK1, RASL10B, FNDC3A, RNF11, DNAAF3, OXGR1,
STIL, LTB4R2, AGFG2, NDUFV3, GFOD2, ASB5, PRPF31, TM2D1, ZSCAN9, RNF6, ARRDC3, PDF, FOXP4, P4HB, MEA1, TMEM114, PCBP3, CPSF1, GLIS2, ELF1, ITPRID2, URGCP, STK38L, TSGA10, TFAP4,
RSPO2, NTS, COMTD1, BCO1, CNOT7, OXSR1, SF3A3, TEX9, NPR1, NRCAM, ZNF165, C4orf46, MRPL33, ZMIZ1, ELOVL6, EPG5, SAMD4B, KIF20A, SMPD4, TYW5, SLC68A1, FAM222A, NBPF3, SPACA6, LONRF3,
SOCS3, HOXB6, PIGT, TEAD4, CASTOR3P, FBXL5, NAA25, CIPC, CGN, NRF1, LYRM2, C6orf47, MARCOL, SLC18B1, DPCD, KCTD3, RTBDN, JKAMP, TES, TIMM44, SCNM1, SPSB1, ANKRD17, ADSL, PTPN11,
TOPBP1, ARHGEF17, ESAM, RPS29, TBK1, MRPS18C, PRR3, COX7C, CYB5A, CEP55, TAF7, SEC13, LSM11, MMAA, ATP13A2, NT5DC3, RSL24D1, C2CD4C, BUD23, SLC25A39, POLA1, MTFR1L, FBXO5, DNAI3, LZTS3,
ZEB2, MALT1, TCAF1, RBBP6, FUT1, ZDHHC20, NIPSNAP3B, USP12, PLPP3, MRM2, TIMM29, ZNF721, MRPL57, NRP2, MEF2A, BICD1, EEIG2, RCC2, ARID1A, XBP1, ARF4, FAM228B, TRAPPC2, FGFR1, PAFAH2,
DPY19L2, RSBN1, SSBP2, FBXW7, SLC9A5, MTRFR, SERINC3, HSPB3, YTHDC1, DHRS3, HTR3A, STAM2, MOCOS, SND1, HDGFL3, NUDT19, FBXL14, BTF3L4, MAP3K13, PPP1R3D, TMEM186, PIH1D2, H2BC13, TRIM2, C12orf57,
NFKBID, MAP3K7, RSBN1L, POLR2B, PPP5D1P, ZC3H8, CBR1, CXXC1, HINFP, TMEM245, SMIM10L2A, RPS19BP1, PTK2B, ARRDC2, CTSS, PTPRR, PRKCE, ZNF775, PRICKLE4, IL33, TNS1, ZNF500, ZNF296, ZNF182, AP1S1,
TPST2, RB1CC1, SHOC2, RAB4A, PDCD10, PNCK, URI1, AKAP14, ORC3, HNRNPK, DAGLB, TSFM, SLC25A1, LARP7, ZBTB35, ZNF81, CISD1, S100G, SEC14L1, TMTC2, USP1, PRPF18, TTC39B, EGLN2, USP31,
RRP7A, CSDE1, FAR2, FAM185A, PEX7, PCNP, LRRD1, DENND4B, COG1, CITED1, CEP135, ZCCHC8, TICAM2, SMIM12, RBMS2, MECR, NPTX2, CELSR2, SHPK, YRDC, PCF11, PCBD2, PXT1, TOR1B, ACADSB,
COA5, SMAD9, DNM1, KLHL21, FA2H, CDC50A, ENKUR, SLC44A2, MYO1E, PTCH1, EPS8L2, CTR9, TAF5L, LEMD2, KLHL22, POU2F2, BNIP3L, DGKG, GLB1L3, TMEM123, SKA3, ACOX1, RCHY1, TSNAXIP1, TTC24,
MRPL27, ZNF772, BORCS5, MRPL36, SRSF3, INTS14, ZNF706, RBBP9, TBC1D7, ADGRF3, GJA1, SAAL1, ARL6IP4, DARS1, RB1, SUN2, UPRT, RAD54L, NFIC, HERC3, LYSET, MTHFD1L, NEDD8, MEAK7, LRRC41,
PIK3CB, INKA1, TRAJ7, NFAT5, BRINP2, SHROOM3, ZNF583, COMMD4, ZFYVE26, SBNO2, CDKN3, ZNF138, SETBP1, CALCRL, SLC39A9, NOL6, HSPBP1, TRIM56, NADK2, CFAP74, ABCD3, ITLN2, KLHL3, ZRANB3, MCUB,
RBM33, RPL24, FGF8, ZIC2, INHBA, RFC3, RTL8B, OSBP2, URGCP-MRPS24, ZNF66, BTBD1, G6PC3, WDR83, MEGF8, P2RX7, CHD3, SCUBE3, FCF1, CRLF1, NRM, CLASP1, ITGB1BP1, CHMP2A, EFNA5, SRSF9,
PEX12, GPR3, C9, PSCA, LUZP1, MIP, SFI1, NFS1, LY6G6E, HAUS5, VEZF1, IKBKG, SPC24, NAA40, ZNF561, ZMYND8, POMK, IGFL4, C4orf33, IDI1, SNRNP25, SERTAD4, SLC2A4RG, GTPBP8, DNAAF19,
GTF2H2C, ZNF709, C1orf174, ACAT1, SEPTIN8, PIF1, ATPSCKMT, PRRT1, CFAP410, UTRN, GINM1, HDAC1, PPP2R3C, ANO8, NFE2L2, PFKFB2, SURF4, TGOLN2, HMGA2, PSMD6, LRP1B, CDC42EP1, EEF1E1, AACS, CLIP1,
IGSF21, ABCC5, TMEM144, CCDC85C, C5orf24, CORO2B, MFSD8, C19orf25, DNPEP, DBT, ADGRL2, ME1, CCDC191, PCNA, LPGAT1, HMGB1, SIDT1, SRP19, UBXN1, RNF146, BEND3, CSNK1D, SMIM13, CH25H, DHX35,
PAAT, PKD1L2, BMPR1B, CCDC91, HNRNPM, PHYHD1, ZNF678, RSRC1, SLC25A30, SLC25A6, CSRP2, LHX6, SPATA4, BRD3OS, MTRF1, FRMD6, POFUT3, C14orf93, MIGA1, FIS1, DUSP13B, SH3GLB2, TTL, RAD1, TAF1C,
ZNF557, PUM3, CABIN1, FAM177B, PAM, ATP6V0E2, STK4, HNRNPLL, CEP20, NIPA1, DENND2B, MTMR2, PPP2CA, FLVCR2, RASSF9, ARHGEF6, DRC9, HAS3, SPART, ZFX, OXNAD1, GLMN, PAM16, MRPL43, TMEM254,
TTLL7, POLD3, C1GALT1C1, KCNK5, EPN1, ZNF599, TBL3, RPL34, SELENOF, RAB3IP, AKT1, ARHGAP35, HPS6, CD300LG, B4GALT4, PRKAG1, ATXN7L1, NDC80, BANF1, SYT7, EPHB2, MAP4K2, PKIB, CDC42, NSUN5,
RNF4, GULP1, MTHFD2, SPECC1, LCA5L, EZH1, DRC8, PIK3C2A, GON7, ZNF92, TMC8, FBXO8, APOBEC3B, TXLNG, HELQ, OSBPL10, SHC1, ATG4A, KMT5C, FEZF1, INAVA, FKBPL, CELF6, TMED8, DNPH1,
CASKIN2, STK11, CYP20A1, KATNA1, ATP6V1B2, NUDT2, TOB1, DHRS7B, RBM27, PGCKA1, ALG5, RTCA, WDR73, ACSL3, RTL10, NPAS3, NEDD8-MDP1, SRF, MRPL58, SLC35D2, ZNF12, TMSB15A, TNIK, CYP27A1, PLCB4,
NCOR2, ZNF331, RIOX1, FN1, EAPP, GPR146, HYOU1, SEPTIN1, DOT1L, LAMA4, FTO, UHMK1, DYNC1LI2, HAS2, ESS2, TAF6, CENPF, DZIP3, STX10, GNAT2, SLMAP, GNAS, CPNE4, GPR19, GMCL1,
ARVCF, CHMP1B, HADHB, EDARADD, RAPGEF3, MBTPS2, UBE2E3, ABCA4, HCFC2, COPS9, KMT5B, SCAF4, ATP10D, NUDCD3, GNAI3, PHF5A, NR0B2, TET3, PITPNB, CENPT, AURKA, CPEB4, ECE2, SOBP, PLOD1,
CHLSN, CASP7, FBXL20, TNFRSF10C, HOMEZ, AREL1, RNF141, PIGB, ZNF45, FOXRED2, SHKBP1, IRF9, SCN4B, ACOX3, SESN2, KHDC1, MSX2, DNAI1, FYRD1, CENPQ, CRCP, CXorf58, EIF3K, MRPL45, SNIP1,
ZNF793, C6orf118, MRTO4, NUDC, ARMH3, ROGDI, TPH2, NUF2, TMTC1, TFPI2, NDUFB10, MANSC4, PIK3R1, ERC1, CRNKL1, KIF15, RECQL4, TAB3, TUBA1A, RPL10, SHISAL2B, PLA2G12B, ZC3H7B, NUDT15, IER3,
PRR13, S100A2, ASB3, LACC1, PKNOX1, SPATA1, CFL1, CIP2A, TNFRSF11A, JMJD8, REEP3, NAPA, IMP3, SINHCAF, LRCH4, NRAS, BSDC1, GPATCH3, CNNM4, CAMK2B, CCDC66, SH2B1, COPS5, WDR19, BABAM1,
MBLAC1, ENC1, ZMYND10, DPM3, SNRNP48, BORA, SOX7, WASHC3, ATP5MK, PTGES3, AHNAK, SLC26A11, RANBP10, BAZ1A, PITPNC1, SLC22A23, C18orf21, SRRD, LRRC46, TAF10, INTS9, TMEM232, TECPR2, POMP, LHX9,
ITPA, TRAV8-3, SPSB4, ACOX2, TBL1X, DSP, SIRT2, TTC27, RABGGTA, ACOT7, BIRC6, GGN, GIT1, CLUH, METTL21A, SCN1B, TBCEL, FLNB, MRPS30, WT1, FLT1, PUM1, LRP3, KHSRP, SMARCC1,
AEBP2, PSKH2, HSPA1A, ECPAS, UBE2V1, ESF1, FLYWCH1, CTNNAL1, CCDC9, ADGRF4, HNRNPUL2-BSCL2, IL1RAP, NCR3LG1, POLR2H, STK36, UQCC1, CDC7, ENPP5, PROSER3, ZNF324B, GPR183, TMEM87A, CCDC86, SP3, CCBE1,
C1QTNF2, NUFIP2, ZNF554, INAFM1, NR4A2, DNAJC16, TST, PDE11A, ERH, CLDN12, HES4, WASHC5, NF2, IPO7, PDXK, MDH1B, UQCR11, DUSP1, GDNF, ZNF574, PRADC1, SDHC, HCFC1R1, GMEB1, CRYBG1,
LIN37, ZNF404, NOL4, C12orf60, ALKAL1, ZNF836, SLC29A1, DNAJC4, AIMP1, TMEM69, FKBP10, UNC119, RFX2, KLHL18, CTH, FRYL, SLC2A4, ZNF70, HILPDA, SEC23A, KCTD4, TMEM255B, ZBTB12, SWT1, RAPGEF1,
DOP1A, PDS5A, ZNF649, ADGRB3, SNAPC5, APH1A, G2E3, PTGES3L, CTNNA3, HMX3, DOLPP1, NUDCD1, E2F5, AVPI1, SDAD1, METTL5, PLEKHG1, LUC7L2, AP5S1, EIF2B1, TTF2, GFRA3, SGTB, PANK2, UBE4A,
LOXL3, KAT2B, HEATR6, COG8, SNAPC2, RAB37, GRIP1, AKR1B1, SDF2L1, NDST1, MAP9, EHMT1, PELI2, LRRC8D, NADK, SYNGAP1, BCAS3, LARP6, SLC30A5, PHLDA1, DNAJC11, ZFP14, ANKRD50, BAK1, NCS1,
CCDC57, ACTR6, MTUS1, POLR3K, UGT8, NBEAL1, NAE1, OSBP, THAP4, DENND3, ITSN2, MRPL28, CELF4, STK40, DNAJA1, PRMT3, SEPTIN10, MAD2L2, SIRT1, TXNDC16, LGR6, PON2, AMDHD1, LONP1, SPRYD4,
H2AC11, NR4A1, FIRRM, PPP2R2A, ELAC2, SIX1, KIF2A, DHX36, VPS13A, NPLOC4, ATP2B1, CDC20, ZBTB1, RMDN3, SAV1, ATP2B4, CYB5B, ZNF507, MTG2, EPOR, ELF2, RNF13, MROH8, BLZF1, SLC25A40,
SLC25A25, NOM1, SAMD11, COBLL1, COXFA4, ST3GAL1, MZT2B, TBX3, FH, SNX24, SIX4, EAF1, GEMIN7, DHTKD1, POLG2, MTHFD1, ZNF700, EIF2A, WDFY4, TTLL12, CYP3A5, BLOC1S6, WAC, PROM1, ZNF200,
ARHGAP28, PVALB, XYLB, MINDY1, RIPK1, KLRG1, ZNF215, KCNH4, DEDD, TUBA4A, SMC5, BAP18, ATP5F1B, CPED1, LCP1, SCOC, KAT7, ARHGAP10, PDE4D, PHAX, ASIC1, ROBO3, ALG10B, CNR1, AOC2,
HNRNPH3, MRPL48, PLSCR1, NUTM1, JMY, ALDH2, DDX52, SYS1, UBA6, TAF2, TRAF3IP2, ABHD17B, GDF5, ZNF142, RAI14, SLX4IP, GASK1B, DVL1, UQCRB, HIRIP3, MTDH, GSAP, DCXR, TNFSF18, KNL1,
RAB5IF, VXN, LRRC49, UCHL1, LARS2, KRABD3, SLC25A14, SDHAF3, CRYZ, HACL1, C20orf141, MTLN, KDM1A, CHD8, HIC1, MPLKIP, MC5R, FBXL17, YY1, PARP8, RAD9A, STRN3, AKT2, MED30, LACTB2,
RAB13, ANKRD52, MPST, TRAJ23, C1orf52, IFI35, DPH7, PLEKHG7, DIXDC1, TMEM234, DNAJC30, ADRA1B, SEC22B, MATR3, ULK3, MARK1, SPRY3, FTSJ3, CNTN4, GSTP1, SOS2, MCL1, SLC7A2, TMEM141, ZBTB18,
ALCAM, NARF, SLC26A2, UNC45A, CEBPZ, PAX6, RBM39, VEGFA, RARA, CDK5, TOMM70, NAA15, SNRPD2, RAB35, INPP5J, MPZ, C1GALT1C1L, GCA, APP, PIGG, MRPL1, USP4, WDR47, WDR64, CC2D1B,
SIL1, NOL9, EEF1AKMT4, GNA13, BOLA1, DYNLT2, AMACR, SMIM7, PTCD1, PMP22, UBAP2L, SEC24C, APPBP2, KYAT1, AIDA, TMCO1, ZFP64, EMSY, FLVCR1, MITD1, NDUFA5, ZNF780B, CWF19L2, ICA1, DIS3L,
CRELD2, USHBP1, PRKCSH, MKI67, HLA-C, GFER, PSTPIP2, SLCO4A1, CAST, UNC5C, MCEE, CASQ1, SERINC1, GCN1, RPP40, ERI2, ZNF106, UBE2L3, RPS27, SOX5, INO80C, TJP2, UBR2, CSF1, PREX1,
SEC23IP, HNRNPA0, HSP90B1, EIF3I, ANGEL2, TBCC, LIN28B, MYPN, TRIM8, TTC8, NAALADL2, TIGD1, TIMM23B, HLA-A, SOX12, HERC5, ZNF398, CDC42EP4, DLG5, DR1, C9orf43, EXOSC8, BAZ2A, PSMC1, PROSER1,
MORF4L1, C1orf185, PXK, RFFL, USP9X, GOLGA3, TMEM41A, ZNF134, C19orf47, MYNN, RPL21, TARBP1, MOV10, ATOSA, EEF1AKMT2, DCTN4, BNIP3, SPTY2D1, CSTPP1, PPP1R3F, ZNF234, AJUBA, TUBGCP4, STPG1, GREM2,
PPARD, HNRNPR, VAMP1, MOK, ACY1, DDI2, GNB1L, CLSTN2, PABPC4, VPS28, UBA1, FBXO36, MINDY3, TRMT9B, DCTPP1, ZNF248, HMGN2, ABCB8, ZFPM2, ZNF384, MAFK, CENPS-CORT, RALA, ARID5B, WDR18,
TRMT61B, KIF22, CAPZA1, LRRTM4, ST6GALNAC3, CUX1, FAM171B, MRPS31, MRPL47, COMMD10, TSNARE1, TAF8, SEZ6, NDRG2, THAP8, NAA80, RPL35A, YIPF4, MGAT4A, ZNHIT2, BMP2K, GTF2H3, MARCHF10, KRR1, HNRNPD,
SPECC1L, UBE2F-SCLY, LCN8, DSCC1, DDX10, CCDC90B, CYP1A1, PDGFA, MZF1, ZGRF1, RNF123, SUFU, RNF34, PROB1, SLC52A3, TMEM39B, POU2F3, HELZ, SNRPG, GORASP1, PTPMT1, TMEM263, PRXL2A, RGS9, FBXO32,
SCO1, SLC33A2, STK11IP, DYRK3, INTS7, SDSL, SUPT6H, NEO1, REV1, SH3BGR, RLIG1, SLC4A11, ZNF207, CBLL1, FAM32A, HPRT1, SCN9A, RUFY1, ZNF276, USP38, TMEM11, SRSF2, SLC6A6, CIMAP1C, HYAL3,
SRP72, ATP6V0D1, BUB3, DTD2, BLOC1S2, KDELR1, PPP1R16A, SRSF10, ZNF570, PLEKHF1, CREB3L2, ELAPOR1, TARS1, NUP214, SDC4, FKBP7, ARFGEF2, PMPCA, SPTSSB, IL17RA, CACUL1, DCLRE1B, ARHGAP26, CR1L, ATP5PF,
RFC2, TFIP11, SERAC1, GRIN2A, TIA1, PPP4R3B, AADAT, LIMD1, TBXAS1, MSL3, ACTN4, LURAP1L, JAG1, CARHSP1, MYO10, NDOR1, BDP1, GNE, JMJD1C, MTHFD2L, CHERP, SOCS7, TMBIM1, CYRIB, H6PD,
MLKL, PPP2R5B, ATF3, ADAM11, TMEM222, FAM76A, BMP1, POLR2G, ADAM15, HOXB8, MRM3, NSUN2, ZMYM5, ZNF250, CNPY1, ZNF575, MIR1915HG, DPYSL2, WASF2, VGLL2, INO80E, MACROH2A1, AFF1, ERMAP, VEPH1,
SAC3D1, COX7A2L, SLC48A1, ZNF341, FAM81A, COL8A1, SHC4, MTFMT, NTN4, XPNPEP1, EGR2, SARNP, NOP10, FAM53B, HTR5A, COPE, FAM53C, FANCM, GGCX, C6orf62, ABCA7, HSDL2, TRABD2B, SIAH1, ITPR3,
CDKN2B, EIF4A2, KCNAB1, USP2, VCPKMT, ERI1, RDM1, TIGAR, GNPNAT1, HAPSTR1, NANP, POMT2, GMFB, RUNX1, RBM26, C5orf22, BCL10, DLAT, KCTD14, DDOST, YIPF2, FAU, MRPS24, FAM187A, RERE,
PPIC, ISLR2, GLYR1, TGIF1, IST1, SPATA13, THAP9, DNAJB6, SLC24A1, DHX29, NLGN1, SLC25A46, MIPOL1, PSME3, ANKRD23, ZNF530, SEMA3A, GLRA2, OGFRL1, PIK3R2, RFNG, UBN1, ZSCAN10, MFAP3L, PPP1R37,
POLR1B, CFAP298, LYRM7, ZNF547, RGPD8, PLCXD1, ERN2, NUP43, MRNIP, FBXW11, TP53INP2, ZBTB25, TRIM36, ATXN3, CCND1, HTRA2, SEPTIN3, TBC1D10B, HDGFL2, MDN1, KATNIP, BCKDHA, SMAP2, IFIT1, GOLGA5,
PPT1, FAM91A1, PDHA1, PHACTR1, DCTN3, TRIM65, RBM3, CDHR3, GTF2I, H2AC4, PCNT, ABI3BP, MPZL3, PBK, RNF19A, ELP1, RASGRP3, SRPRA, COG3, LAMTOR4, NSUN4, RAB2B, NSMCE2, TGFA, CNEP1R1,
RWDD2A, IL6ST, AMOTL1, ZMAT1, PIBF1, POC1B, WWTR1, TMEM120A, TRIM44, FBXO45, TSSK2, AGR2, SMIM20, VPS4A, CRYBG2, TMEM109, DDX39A, TMEM150A, ELP6, BLTP3B, GID4, MANEAL, CDH7, TPR, IFNA2,
TLE1, MNAT1, GPATCH2, BATF3, PFKFB3, ADCY3, UTP25, NRBP1, CDC16, GALNT10, RFK, SERPINI1, PPP1R12A, SLC8A2, IMPDH1, UFSP1, SCAP, NR2C1, CDC42SE1, MRPS10, C19orf12, EPRS1, SHISA8, ZCCHC4, RRM1,
RPS4X, SNAP29, R3HCC1, DDB2, STARD3, ICA1L, ZHX2, PAFAH1B1, PRDM8, MBTPS1, CHIC1, SCAF8, PSMC3IP, SEMA4B, ARF1, MTCL3, CLEC2D, EIF5B, ATAT1, MRPS27, CTNNB1, KLHL11, OSGEPL1, C8orf44, SF3A2,
ZSWIM9, ZNF627, PIM1, FTL, ZSCAN26, CIRSR, NPDC1, CDK5RAP2, MRM1, EML2, TP73, ZNF607, GID8, SAFB2, VIRMA, CREB3, ZBTB11, NRIP1, LCOR, ATP5F1A, TFB1M, GFI1, ZNF444, UBE2I, C1QBP,
REPS1, TSTD3P, METTL6, MEX3A, ABTB1, PSAT1, MRPL35, MAPKAP1, DSCAML1, TRIR, SEMA6A, RAE1, PFDN6, ABCB7, RNFT1, IER2, PRIM1, ZNF226, ZNF326, GPANK1, B4GALT7, ORMDL3, EDC3, ZNF724, ANK1,
FAM133B, ADAMTS6, ZNF564, AARS2, CACNA1A, LMBR1, RGS12, ANXA11, KCNC3, ULK4, COPA, TIPIN, ZNF213, PLCXD2, NTMT1, ITGA9, SOX9, VPS35L, SIX2, ANKDD1B, DYRK4, NAA50, PHACTR4, XTBD1, LOX,
PCM1, TMEM121, SETX, SF3B6, HSPH1, CCDC107, PCGF1, MCM2, ZNF860, PJVK, SPOCK1, APEX1, HMGXB4, ENDOU, NMRAL1, STAG2, ADHFE1, SANBR, RAB3IL1, MRPL10, HECW1, ACP6, COX10, AP3M1, ERBB3,
FNTA, POLDIP3, CAMP, RPRD1B, OSBPL9, GARNL3, OSBPL8, SMIM30, FRS3, C1orf21, C1orf232, RBAK-RBAKDN, INTS12, NDUFS4, HMGN4, UBE2S, GTF2H5, AMZ2, SIDT2, CTPS1, ACTMAP, ANKRD37, HRK, RTN4, CCM2,
ADIPOR2, CAAP1, SORL1, PHOSPHO2, SSR3, VTI1B, CFAP46, TLN2, AGBL3, MGAT5B, LSG1, DUSP19, RPN1, ZNF625-ZNF20, LAMTOR5, FAM241B, SCGB2A1, SPRED1, PAFAH1B2, UBL7, FBXW9, TRAM2, ZNF628, RPRD1A, TMEM266
